Organism: Gallus gallus
Source: miEAA, miRBase Seed family mature

microRNAs (10):
gga-let-7a-5p, gga-let-7b, gga-let-7c-5p, gga-let-7d, gga-let-7f-5p, gga-let-7g-5p, gga-let-7i, gga-let-7j-5p, gga-let-7k-5p, gga-let-7l-5p

microRNA set: GAGGUAG
